Organism: Rattus norvegicus
Source: NCI-Nature Pathway Interaction Database, Enrichment Map gene sets
Note: members projected from human orthologs

Genes (18):
Jak1, Pdgfra, Crkl, Csnk2a1, Elk1, Sos1, Cav3, Shc1, Grb2, Shf, Fos, Crk, Cav1, Jun, Srf, Pik3r1, Itgav, Plcg1

Pathway: PDGFR-alpha signaling pathway
